regulation of cell-substrate adhesion
Xenopus tropicalis, Gene Ontology annotations

Any process that modulates the frequency, rate or extent of cell-substrate adhesion. Cell-substrate adhesion is the attachment of a cell to the underlying substrate via adhesion molecules.

Identifier: GO:0010810
Parent terms: is a regulation of cell adhesion
Regulates: regulates cell-substrate adhesion
Child terms with annotated genes: regulation of cell-matrix adhesion (6); positive regulation of cell-substrate adhesion (9); negative regulation of cell-substrate adhesion (3); regulation of substrate adhesion-dependent cell spreading (3)
Aspect: biological process
Evidence codes: IBA biological aspect of ancestor

Genes annotated directly (2):
- spock2 (SPARC (osteonectin), cwcv and kazal like domains proteoglycan 2): involved in, IBA
- spock3 (SPARC (osteonectin), cwcv and kazal like domains proteoglycan 3): involved in, IBA

Further genes annotated to more specific terms (15):
agr2 ap1ar ccdc80 dusp3 ecm2 ecm2.2 itgb1bp1 limch1 macf1 ndnf nexmif rell2 thy1 triobp vit
